Set: VZ in posteroinferior (ventral) parietal cortex
Species: Homo sapiens
Database: Harmonizome dataset Allen Brain Atlas Prenatal Human Brain Tissue Gene Expression Profiles
Set type: tissue
Association: gene-tissue associations by differential expression of gene across tissues
Measurement: gene expression by microarray

High expression (1163):
ABCB9, PAXIP1, DNAJB1, UBIAD1, H1-0, N4BP2L1, TRMO, SLC16A9, DET1, SULT1C4, PRAP1, CDC14B, HSPA1B, NNMT, GPX3, CA3, TSEN34, CASP6, TRA2B, PACSIN3, WNT16, AGO3, LGALS2, JUND, MOB1A,
LOC284837, UFSP2, LOC440181, ARK2N, THYN1, GDF6, ADGRG6, CDC14C, POLR2C, INPP1, DNAJC1, OR10G8, H2AC19, KBTBD12, FMO1, NAPEPLD, CARD8, ADAM9, GPCPD1, TMEM98, RHPN2, FZD8, TGFB1I1, H2AC6, UMPS,
RRP8, JAM3, RNF114, CNBP, PRDM16-DT, BTD, MIR9-3HG, CCN1, MKRN2, ACP3, CNTFR, TXNRD3, TFAP2C, RHOD, HSCB, SOX6, ZPBP, ANG, NLRC5, ECHDC2, VGLL4, ARL6IP6, SFRP1, NEDD4L, COL4A6,
CCDC190, DUSP11, ZNF805, CCDC127, SNX1, XPO7, DLEU1, GADD45A, METTL27, CDIN1, NBR1, PIGU, H1-1, SMR3B, RCE1, CMKLR2, HMGN2, DPEP1, ABCD4, KRT10-AS1, CHRDL2, ALKBH1, APBB2, CTH, NVL,
PHLDB3, GADD45G, FZD2, FBXO32, PLEKHG4B, SNRPC, AMBN, HK3, KCNJ10, MGARP, HDAC1, CERS5, LMAN1, HMCES, P2RX4, USP28, SLCO1B7, TOB2P1, MAST4, KBTBD3, RGN, GABPB1, H2AC7, EVC2, MRPL9,
RFXANK, ZNF207, NUP133, TAGLN2, CENPI, CHAMP1, SH2B1, MTX3, GPR108, SIN3A, ZNF449, C6orf120, TMEM216, C12orf60, NUAK2, DAD1, LOX, ACAD10, GSTM2P1, ECI2, FMO2, MAGOH, CGGBP1, TMEM39A, BAG4,
CBX2, EEF1AKMT3, GALK1, PTH2R, PDCL, CLCA1, ZNF426, ELP5, SOX1, PRKCQ-AS1, HCG27, HNRNPK, ABHD3, PELI2, NIPSNAP2, CPNE3, SLC37A4, H1-2, ZNF143, PPP1R35, TTR, LOC646903, CDCA7, HSPA1A, ARSD,
PNRC1, PIR, ITGAX, SYT11, EIF4E2, ADH5, KATNA1, C9orf57, P3H2, ATF3, MRPL16, ILK, RAB9BP1, MBD2, BOC, TGIF1, PLAGL2, CDKN1B, CD164, GLCCI1, LIPG, MFSD8, PGGHG, GPR137B, UBE2I,
DDX18, INO80C, COG2, MRPS18A, GPN2, RAB8B, SCML2, ZNF438, LOC389842, BTG3, LRRC1, ARHGEF1, TTYH2, HSPA2, SREBF1, EMC6, LTA4H, ISCA2, FGFR2, SLC9A4, PNRC2, PPIE, PDGFD, PSRC1, HAO2,
PRKD1, NFE2L2, H1-4, RAB21, CTDSP2, CPXM1, ZSCAN12P1, FOLR1, TMEM123, FBXO8, SGK3, RECK, H3C4, GSTK1, RFC2, DHTKD1, MPLKIP, ZSCAN25, KCNJ13, SELENBP1, RAP2C, STAT1, CD177, CDO1, SLC30A6,
PFN2, MAT2B, ANXA2P3, SLC2A8, SOX3, HOMER3, RAB32, CIAO2A, AP3M1, SMIM7, ZNF367, CCDC59, H1-5, NDUFA7, HMGN2P15, SHMT1, CLTRN, THAP7-AS1, H3P6, CCDC50, SLC35F5, FLJ37035, MED28, SP8, GLI3,
LIMA1, LOC727803, CHTOP, MXD3, BEST3, SMC5, ATPAF2, HMGN2P46, GATM, TMEM128, SLC60A2, COQ5, ABCD3, CNN3, EFEMP2, PPP1CC, TAF1A, MCL1, METTL17, SPSB4, SNAPIN, AQP1, SHROOM3, CCNK, PIGH,
TBL1Y, DENND11, LTBP1, INHBB, TRMT44, IKBIP, POLDIP3, AXL, MCUB, OR2D3, PPCDC, GSX2, TMEM223, OR2A9P, TPP1, TP53I13, TXNDC12, H3C3, DLX6, TNIP1, NAALADL1, TMEM39B, EMG1, PCDHGC3, CSTB,
IFNGR1, ADAM10, VSIG10, H2BC21, IGFLR1, PXDC1, ALKBH3, THOC2, SPOUT1, RAB5C, ZHX2, CLDN19, KIAA0586, RIT1, SFT2D1, TMX3, XRCC2, COPZ1, MED30, ECRG4, WDR27, JMJD6, MINDY1, ZBTB25, MFAP2,
UGDH, UHRF2, BORCS5, STON1-GTF2A1L, CINP, GPC4, LAMTOR5, MARCHF10, GBP1, BCCIP, HCRT, TMCO1, SLC16A12, UBR2, MOB3B, NR2E1, MMS22L, OR10G7, ADSL, HKDC1, ADPGK, TRMT5, TOB2, ANXA1, RSRP1,
TMBIM6, H2AZ2, SGMS2, ERH, MORC4, SLC2A5, DUSP10, CAPG, GNAI2, SLC1A5, MOB1B, POFUT3, EMC4, MRPS22, UBE2NL, POLR2J, PAICS, BKGD, RPA2, POLR1H, EIF4A3, FOLR3, HES1, SDHD, SCRN1,
RFT1, TSPAN6, MDK, H3-3B, TCL1A, TMED4, LMAN2, H2AB2, PCGF5, OR2A20P, IL17RC, SNX5, MTARC2, SKP2, ARAP3, CDC73, LOC124685, GAB1, KRTAP15-1, CEP89, CYBA, PAPSS2, MED6, PAIP2, SLC3A2,
COMT, SPEN-AS1, H1-3, ZNF528, TBC1D2B, ATP6V0E1, DLL1, FMO5, H2AC11, SERP1, TBC1D5, KIAA1328, KCNN3, BCL2L13, TMEM218, DOCK8-AS1, SFRP2, CRNKL1, CCNE2, FDX1, FBXO17, PBXIP1, SCHIP1, TTI2, HERC5,
OR1D5, TAF7L, SHLD1, TRIP6, MPST, REXO2, FAM117A, KLHL12, STOX1, CNMD, COA5, ADGRV1, TICAM2, DTWD1, E2F5, C1orf174, RGR, PHIP, RAB9A, SLC25A43, PDLIM7, CSRP1, SMN2, DOCK1, MKLN1,
ASF1A, MPPED2, PLIN2, PALLD, MID1IP1, RANBP1, NAA50, ITGA2, MTTP, CHCHD2, MANBA, C6orf89, SCYL3, HMGN1, CRTC2, EPHA5-AS1, CELSR1, CXCL12, ACTN1, ALDH1L2, HERC6, DCPS, NFATC3, AQP5, DHRSX,
MSRB3, SDR39U1, HEATR5A, NUP98, FSTL1, COA4, ZSCAN20, ANXA2P1, SINHCAF, PAX6, RBL1, H2AC8, HBP1, CCL14, NOTCH1, DHRS4, AKR7L, PRSS33, CWF19L2, CALHM2, POLR2H, KDM3A, ZNF346, HDAC3, GPD1,
EGF, TSPAN31, CEMIP2, CENPV, NUDCD2, NKX3-2, BST2, SMU1, CNOT1, H3C15, CLU, LSM14A, LIMS1, ABT1, AKR7A2P1, TNFRSF1A, CNGB3, DAPK2, DLX6-AS1, APOM, EFNB1, RBM47, RLN2, CTNNA1, HNRNPC,
RPP14, NRARP, LOC401777, CCS, FAN1, SALL1, FOS, EFNA4, ATRAID, MAP2K6, SPTLC1, BTG1, TPM1, MTBP, CALCOCO2, CAT, ATOSA, FGFBP2, ATP10D, ORAI3, FAM182A, SOX2-OT, MOXD1, MAGT1, VPS35,
H3C1, BBS2, DHX40, ELF1, CCL4, LOC646999, HSPB8, RNF130, POLI, NOP9, ABHD15, MARVELD1, HADH, RNASEH2B, MIS18A, EGLN3, AGTRAP, MYO10, ZNF93, H2BC12, POLR2J4, LOXL1, SEC23B, FGGY, CD300E,
CBX8, RDH5, DMRT3, YTHDF3, AGPAT2, BTG2, AKNAD1, ALYREF, TRIM5, RAE1, DLX5, H4C8, RCL1, AK2, TOR1AIP1, COPB2, AMMECR1, EXOSC8, TMEM248, EIF2D, CXCL13, H3C11, LOC649330, CASP7, CDK6,
NOD1, CAPN6, DNAH11, PAFAH1B2, ZNF717, SLC13A2, PEX10, HPS5, ALG14, NAGA, ARFGEF2, AKR7A3, ZIK1, ZNF460, IL33, CHCHD3, SMIM12, TRIM59, OR7E24, SENP2, DDIT4, POLR2M, C3orf38, CTSF, CCDC134,
H2AB1, JUN, TIMM10B, GNA13, TNFRSF12A, DHX57, DNAAF5, ZNF718, VCPIP1, HSPB1, APOL4, PDPN, ITGB5, SGCE, CSTF1, H3C2, APPBP2, LOC728819, TBX22, CHMP1B, CYP27A1, DCAF7, ELAVL1, POU3F4, TSC22D2,
TCAIM, CBR1, UQCC3, KMT5C, SNRPCP2, FBXL7, GMCL1, PDCL3, ZCCHC9, PGM2, RFTN2, SNRPB, COL11A1, REEP4, WBP4, SLC2A10, CREM, INTU, ZNF274, CCL3L1, ASB3, ORAI1, HSPA13, MRPL22, HAUS5,
EDEM1, SPPL2A, ANXA2, PRDM13, RBM39, TM2D1, IMPA2, CDK4, TMEM11, GSTM4, QKI, CDON, RRM2, NUP35, RADX, TMPRSS5, TEX9, KXD1, POGLUT2, TCIM, OPLAH, NSL1, CENPQ, FADD, TMTC4,
LOC284912, CENPH, SPAG9, PKD2L2, TENT2, AKR7A2, BCL2L12, GCFC2, TREH, PLPP5, LINC00305, RFC5, ALG2, TAP1, FLT3LG, NUBP1, KYAT3, THBS2, HEMK2, PGRMC2, CTSV, RGP1, HNRNPKP3, GMPS, BBS9,
H2BC15, SYNE2, PSMC3IP, LRIG3, LOC729088, AEN, OSGEP, SLC2A12, FAS, SLC25A37, TRAPPC2B, ATP5PF, ERAP2, CARHSP1, IFI27L2, RNASE4, VIM, MTG1, MED20, OSER1, H2AC13, MYO3A, NFIC, SOX9, COMMD10,
LOC653653, KDELR3, AURKB, PILRA, HIF1AN, CHST14, AQR, SPCS2, CNIH4, RLIMP3, RFPL4B, SAP30, FNBP4, ERBB2, SOAT1, DPF2, NUP54, CKLF, IFT43, CTSK, L3HYPDH, ZBTB33, NOL11, CPQ, PHYHD1,
WARS2, SELENOP, LIM2, BSDC1, SEPSECS, H2BC4, TEFM, GSTM5, PLS3, DNMT3B, OR7E156P, NR1H2, PSMB8, ETNK1, LTBP3, BANP, ARIH2OS, OR7E36P, PPT1, AFG2B, RBM17, ATP11B, SPRR4, LDAH, ZNF7,
TNFRSF19, FOXJ1, NRM, ACTL6A, PRSS22, PHB1, SGCG, OSBPL9, WEE1, NUP205, ISCU, CDCA4, EVA1A, TTC9C, TGIF2, MDFIC, SCARNA17, NELFE, FBXL12, H3C13, H3C7, ABTB2, DIABLO, DELE1, LOC643387,
RPA1, RIOX2, CMC1, NOTCH3, NYNRIN, FAHD2A, SPR, CA13, H3C10, DPM1, STOML2, ZDHHC15, BTBD19, GYPC, RFC4, RPL39L, SEC22A, LOC439933, GAS2L3, ANAPC10, MAP3K20, IDH2, CNPY4, MCM2, XRCC6,
LOC100129484, MIS12, SLAIN1, GOLGA7, RASSF3, GPBP1L1, PPIB, CRYAB, LINC01465, ZNF620, SCAND2P, NUDT5, CFAP300, OGG1, GCA, SNRNP200, ADRB2, FLNB, TSPAN5, ORC1, PKN3, PLIN3, DENND4C, THAP6, CLNS1A,
DECR1, MCM3, CYBRD1, CRYAA, MYL12A, TMC5, PARVG, MRC2, CDHR1, GPSM2, E2F6, TRAIP, PMF1, GPR107, TMEM170A, FLNA, ACOT9, PABIR2, MLC1, LRRC37BP1, RHOA, PTRH2, MBNL3, BCAR3, TBC1D1,
VPS26C, DTD1, H3C8, PSME1, TMX1, RP2, TST, SLC10A7, GSC, EMP2, POFUT2, CHCHD2P6, TMCO4, SNRPD3, COX14, CREB5, INPP5B, CLK3, CTDSP1, TRERF1, RETSAT, LSM2, GSTO1, LAPTM4B, IFIT3,
TJP2, ARHGAP19, LOC100268168, DDX47, LAMA3, TBL1X, H2BC5, TULP3, MRPL11, ACSS3, TBX21, HADHB, CREB1, MANEA, CEPT1, GLT8D2, NRG1, FMO4, SLC15A4, TWSG1, RPP25L, DTYMK, MAD2L2, H2BC8, PEA15,
CDC45, SGPL1, RMI2, SWAP70, IL1RN, RBM27, VMA21, MEGF10, COQ8B, PECR, ANKRD18DP, ATP6V1G1, H4C7, ADAT3, C1QL1, PLVAP, STARD9, BUD13, NKAIN3, HMGN3, LMF1, SOX2, METTL23, DCAF12, DNAJA1,
OSGEPL1, TRDMT1, HFE, DERL2, PTBP1, P3H4, OAS3, PRKD2, PHYKPL, PLCE1, DHRS4L1, IGF2BP1, KRT7, SNRPG, SLC13A4, USP41P, GLIPR2, OBSL1, PAN3, RAD18, SDC2, LRRC42, WEE2-AS1, ELP2, WDR35,
HERPUD2, BCL7C, DCP1B, GINS4, TPM2, POC1B, TMPRSS9, MED17, ASH2L, ITGA2B, TCTN1, PRKD3, PSTPIP2, MSH2, CA2, CENPC, CORO1C, CCDC28A, TACO1, BBX, SPG7, NPCDR1, SLC35D2, ABCA4, MXRA8,
CERS2, SLC4A8, CEACAM22P, SPDYE1, H2AC17, TREX1, TSPAN12, SOD3, HEMK1, H3-3A, CCDC167, OASL, MRPL58, PIH1D1, TMEM41A, ZNF395, SGCB, RAD54B, SNORD14E, PLAT, PLK1, MFNG, CEP152, CCDC71, LOC399900,
PLP2, TEX15, SMUG1, CCDC138, LITAF, PRDX4, KIF20B, WWC2-AS2, PRKCQ, ZNF83, IGSF11, DLX2, SPTSSA, SERTAD1, ACADM, E2F1, HYI, RBM7, GUCY1B2, DMAC2, KLF3, PTGDR, LPXN, AIF1L, KHNYN,
YME1L1, COG4, PPAT, ATP8B2, SLC37A2, RGS1, LAMA1, AJUBA, HSPA6, TMEM139, DDX60, ITGAE, CASP1, MIR1915HG, CAB39L, HMGB2, SPAG16, LIN9, CHST10, FAF2, NEDD1, LOC100131785, CLIC1, INTS7, AFF4,
STAT3, H2AC20, PDE6B, TSN, TMED7, MASTL, MCCC1, ABHD16A, SETD5, XRN1, MECP2, EXOSC3, MIR663AHG, LOC643085, RNASEH2A, IL10, MCEE, FAXDC2, ECI1, TMTC2, PRDM16, PCNA, TCF3, GALM, SNX17,
SUV39H2, EPB41L5, PAX4, EDRF1, NUP107, UBAC2, LINC00977, TIFAB, CPED1, HNRNPUL2, AAMDC, SIGLEC9, CFAP47

Low expression (440):
FCRLB SIPA1L3 KIF6 C2CD2L RAB11FIP2 GABBR2 PAQR9 CDC42BPA PDE4A SLC8A3 LOC155060 SYT3 CABIN1 FAM43B DCAF4 ADCY1 ANKRD24 KLLN SMAP1 HMGCLL1 DPY19L2P3 TMC7 NME2 ABCA17P RIT2
CKMT1A AK9 ACOT4 HLF RTN4RL1 TBC1D24 ADARB1 CGREF1 SNCB ZNF470 STK32C STAR GPRASP1 CELF6 ARFGEF3 NME2P1 DPP6 LINGO1 SYT12 ARHGAP35 SYCE1 NPM2 NALF1 CEP170B CDIPTOSP
PCLO SNHG14 LOC157562 PRKCZ RELN RASGRP2 LRRTM1 LOC644189 PEAK1 LPIN2 BSN GPR85 CD8A RYR2 PPP1R9B F12 TLNRD1 OPCML TUBB8 CKMT1B NFE2L3 HS3ST5 CORO2A SERPINB9P1 BRINP3
FMNL1 KIAA1549L EPHA1 VXN ATP1A4 DSCAM RABEP1 RIMBP3 ANKRD23 CCDC122 VSTM2L RFPL1S GABRA2 CATSPERZ AHR KIAA0319 ARHGDIG ADGRL3 NEFL LUZP2 SLC7A10 DGKI LOC100126784 PDZD2 NSF
XXYLT1 FBXL22 CSGALNACT1 PCDH10 ARPP21 GPR37 BOD1L1 DOC2A MAP9 TRIM7 RALGPS2 KAZALD1 SNHG32 SORCS1 ADGRL1 TRIM67 EFNA3 CALN1 NEURL1 CAMKV ASIC2 CAMK2B GPATCH4 CMTM4 LOC642852
GPRASP2 CALHM6 NOVA2 PACS1 SCN2B TRAPPC10 NDST3 LGI4 RAB9B FBXL2 JAKMIP3 JAKMIP1 TUB SLC8A1 SYT4 NELL2 SH2D5 HTR7P1 LOC100131471 GPR162 HOMER2 SDC3 KIF3B PPP1R9A LETR1
GNAL TMEM130 CSRNP3 EHD3 WNK3 GRIA2 MNT ERC1 HTR5A ZBTB26 GATA3 CPE HAS2 ECPAS USB1 PCDHA3 KSR2 JPH4 RFPL3 PRKCE PDZD7 KBTBD11 STRBP DAGLA SLC38A1
C2orf80 BTBD8 NOPCHAP1 ARHGAP39 KHDRBS2 LRP1B IGKV1D-8 LOC100287869 ATP2B1 KRT222 SEMA6D PCDHAC2 PPFIA3 RARS1 SGK1 GRM7 KIAA0232 C3orf80 NGEF EEIG2 GREM2 GUCY1A1 KIF5C CARMIL2 TM9SF2
RNF150 NORAD RBFOX1 HPCAL4 SSTR1 ENDOD1 TPD52 ZNF641 SULT4A1 DGKD SLC16A8 ZNF592 MYO5A TMEM145 RCAN1 MATK MEGF11 HARS1 PHYHIP EEF1A2 GPR26 MYL7 ERC2 TCEAL1 RGS7BP
GTF2H5 SAMD3 ANKRD42 FBXW7 CCDC85A PNMA8A SLC12A5 FGF13 SCN2A CIDEB NKAPL DTX4 ZBTB38 LIN7B PALS2 NOCT LOC441052 DMXL2 LRTM2 BBLN SHISAL1 TNIK EPPK1 TULP4 ACSL4
LINGO2 MRPS21 CDS1 KCND2 CAMK2N2 VPS35L DCAKD RAC3 HOOK1 SRSF8 AMER1 NEURL1B GPRIN1 SH3GL3 CA11 TNFRSF21 THRA ASPHD2 MICOS13 SNX10 SERPINE2 RIIAD1 SCAMP5 GNG8 TAFA4
BRSK2 SNRK ERICH3 SPMIP5 CACNB2 CHRM3 MAP3K9 C19orf73 CABP1 ANK3 KCNQ5 SLC10A5 RBM11 PLPPR2 CCDC85B ANKDD1A WNT7B LOC344593 GTF3A PABPC1L2A TMEM63B PRRT1 NECAB2 CABS1 ATP13A3
KIAA0930 SH2D3C KIF16B CHST8 GRID1 HOMER1 NAP1L2 SYN2 NPHS2 OSTM1 ADAMTS3 GRIPAP1 VTI1B SEMA4G SLC2A6 HTR3C TMEM266 LOC644662 GRIN1 HPRT1 REV1 NAV2 PTPRH KRT19 TMEM63C
SERPINI1 GABRB3 FAM156A SLCO1A2 BICDL1 CACNG8 PLCXD3 MMD BLMH RIMBP2 SNPH SCN3B TMEM52 AMD1 FAT3 CLCN4 CFAP68 XK NCS1 FAT2 HENMT1 ETV2 PRSS23 RPS6KL1 MEF2A
ARNT2 FRMPD4 FAXC CACNA2D2 TRNP1 LORICRIN XPNPEP1 RALYL MAP7D2 SLC8A2 CCDC169 LGR4 MCF2L PDGFA LYSMD2 NSMF SULF2 PPP1R13B SV2B DEMA1 DOCK4 LRRTM4 KCNC4 OSCAR SLC27A5
FAM120A2P TSPAN17 PDIA2 C11orf87 CAMSAP3 FAM174B VSTM2B FBXO45 PNPLA3 RELCH SCN3A C12orf75 PCSK1N GDPD5 CYRIA LOC375196 SGSM1 FAM133A AFAP1L2 SLC16A14 TMEM132E KCNJ6 MACF1 CDRT15P3 CTNNA2
SERINC3 CES5A KHDRBS3 SIRT5 DOCK9 PWARSN EVL MAFG INSYN1 PTGDS ELFN2 COX5A TACC2 DEF8 CCDC24 B4GALT5 CNTN5 HCP5B CRTAC1 ATP6V0B SLC1A6 PABPC1L2B ATP6V1G2 STK10 ABHD17C
NYX MAGEB2 KCTD17 CHP1 LRRC73 SCG3 TNNT1 EVI5L DDN ATP10A IQSEC2 ACOT7 PREP NME1 PLEKHA6
